zymogen granule
Macaca mulatta, Gene Ontology annotations

A membrane-bounded, cytoplasmic secretory granule found in enzyme-secreting cells and visible by light microscopy. Contain zymogen, an inactive enzyme precursor, often of a digestive enzyme.

Identifier: GO:0042588
Parent terms: is a secretory granule
Child terms with annotated genes: zymogen granule membrane (10)
Aspect: cellular component
Evidence codes: IEA electronic annotation

Genes annotated directly (3):
- CUZD1 (CUB and zona pellucida like domains 1): located in, IEA
- DNASE1 (deoxyribonuclease 1): located in, IEA
- RAB3D (RAB3D, member RAS oncogene family): located in, IEA

Further genes annotated to more specific terms (9):
- TMED10 (transmembrane p24 trafficking protein 10)
- ANXA4 (annexin A4)
- STX3 (syntaxin 3)
- SYCN (syncollin)
- VAMP8 (vesicle associated membrane protein 8)
- STXBP2 (syntaxin binding protein 2)
- PNLIPRP2 (pancreatic lipase related protein 2)
- SCAMP1 (secretory carrier membrane protein 1)
- SLC30A2 (solute carrier family 30 member 2)
